# GDP binding

Organism: Homo sapiens
Source: Harmonizome dataset GO Molecular Function Annotations 2025
Set type: molecular function
Association: gene-molecular function associations from curated gene annotations
Measurement: association by literature curation

Interacting selectively and non-covalently with GDP, guanosine 5'-diphosphate. (Gene Ontology, GO_0019003)

Genes (67):
GMNN, RAB18, RAB10, DYNC1LI1, RIT2, DIRAS2, RAB2A, RHEBL1, RASL12, RAP1B, DNM1, RAB42, RAB28, RAB8A, RAB43, RAB35, MRAS, RERG, BCL11B, TRIM23, DIRAS1, DIRAS3, RAP2B, RAB9A, RAB12,
RAB17, ARF6, SRP54, RAB5A, RAB21, GNAT1, NRAS, RAB27A, RALB, ERAS, RAB27B, RAB5B, RALA, RAB14, RAP2C, GNAI3, RAP1A, GBP1, RASEF, RAB8B, RAB22A, RAB3B, RAB5C, RAB7A, RRAGC,
RRAGD, RAP2A, RAB29, HRAS, RAB4A, RRAS2, GNAI1, SEPTIN12, RAB9B, RRAS, NME2, RAN, ARL8B, MIURF, ARL3, RAB31, RHEB

Link: http://amigo.geneontology.org/amigo/term/GO:0019003
